GABA-gated chloride ion channel activity
Homo sapiens, Gene Ontology annotations

Enables the transmembrane transfer of a chloride ion by a channel that opens when GABA has been bound by the channel complex or one of its constituent parts.

Identifier: GO:0022851
Parent terms: is a chloride channel activity; is a transmitter-gated monoatomic ion channel activity; is a ligand-gated monoatomic anion channel activity
Aspect: molecular function
Evidence codes: IBA biological aspect of ancestor; IDA direct assay; IEA electronic annotation; IMP mutant phenotype; ISS sequence or structural similarity; NAS non-traceable author statement

Genes annotated directly (16):
- GABRA1 (gamma-aminobutyric acid type A receptor subunit alpha1): contributes to, IDA PMID:23909897; IEA | enables, IDA PMID:2538761; IDA PMID:30602789; IDA PMID:9039914
- GABRA2 (gamma-aminobutyric acid type A receptor subunit alpha2): enables, IDA PMID:9039914
- GABRA3 (gamma-aminobutyric acid type A receptor subunit alpha3): enables, IDA PMID:16412217; IMP PMID:29053855; ISS
- GABRA5 (gamma-aminobutyric acid type A receptor subunit alpha5): enables, ISS; IEA
- GABRB1 (gamma-aminobutyric acid type A receptor subunit beta1): enables, IDA PMID:16412217; IDA PMID:2538761; IMP PMID:26950270; IDA PMID:9039914
- GABRB2 (gamma-aminobutyric acid type A receptor subunit beta2): contributes to, IDA PMID:23909897; IBA; IEA
- GABRB3 (gamma-aminobutyric acid type A receptor subunit beta3): contributes to, IEA | enables, IMP PMID:22303015; IMP PMID:26950270; IDA PMID:30602789; IDA PMID:9039914; 1 more
- GABRD (gamma-aminobutyric acid type A receptor subunit delta): contributes to, IBA
- GABRE (gamma-aminobutyric acid type A receptor subunit epsilon): enables, IDA PMID:16412217; IDA PMID:9039914; IDA PMID:9882711
- GABRG2 (gamma-aminobutyric acid type A receptor subunit gamma2): contributes to, IDA PMID:23909897; IEA | enables, IDA PMID:2538761; IDA PMID:30602789
- GABRG3 (gamma-aminobutyric acid type A receptor subunit gamma3): enables, ISS; IEA
- GABRP (gamma-aminobutyric acid type A receptor subunit pi): enables, IDA PMID:10462548; IEA
- GABRQ (gamma-aminobutyric acid type A receptor subunit theta): enables, IDA PMID:16412217
- GABRR1 (gamma-aminobutyric acid type A receptor subunit rho1): contributes to, IBA | enables, ISS; IEA
- GABRR2 (gamma-aminobutyric acid type A receptor subunit rho2): contributes to, IBA | enables, ISS; IEA
- GABRR3 (gamma-aminobutyric acid type A receptor subunit rho3): contributes to, IBA | enables, ISS; IEA

Complexes and other annotated entities (7):
- GABA-A receptor alpha6-beta1-gamma2 complex: enables, NAS PMID:18790874
- GABA-A receptor alpha6-beta2-gamma2: enables, NAS PMID:9014148
- GABA-A receptor, alpha-6/beta-3/delta: enables, NAS PMID:28528665
- GABA-A receptor, alpha4-beta1-gamma2 complex: enables, NAS PMID:9014148
- GABA-A receptor, alpha4-beta2-gamma2: enables, NAS PMID:9014148
- GABA-A receptor, alpha4-beta3-gamma2: enables, NAS PMID:9014148
- GABA-A receptor, alpha6-beta2-delta: enables, NAS PMID:28528665
